PMC5189935-pmed.1002201.s013.xlsx-HR-HER2- Amplification-18P11 32 ERBB2
Homo sapiens, Enrichr library Rummagene kinases

Study: PMC5189935
Set type: gene sets mined from supplementary tables of open-access papers
Resource: https://rummagene.com/

Genes (22):
ADCYAP1, AKAIN1, CETN1, COLEC12, DLGAP1, EMILIN2, EPB41L3, L3MBTL4, LPIN2, METTL4, MYL12A, MYL12B, MYOM1, NDC80, SMCHD1, TGIF1, THOC1, TMEM200C, TYMS, USP14, YES1, ZBTB14
